Set: positive regulation of cysteine-type endopeptidase activity
Species: Homo sapiens
Database: Harmonizome dataset GO Biological Process Annotations
Description: Any process that activates or increases the frequency, rate or extent of cysteine-type endopeptidase activity. (Gene Ontology, GO_2001056)
Link: http://amigo.geneontology.org/amigo/term/GO:2001056
Set type: biological process
Association: gene-biological process associations from curated gene annotations
Measurement: association by literature curation

Genes (123):
TBC1D10A, ACER2, PML, BAK1, CCN2, MTCH1, ROBO1, TRAF2, NOD1, MAP3K5, FIS1, SENP1, CASP8AP2, XDH, RACK1, TNF, BCL10, MYC, ANP32B, GSN, MUL1, CASP1, COL4A3, REST, BID,
MEFV, VCP, CARD8, FASLG, FAS, FADD, CASP10, BEX3, RPS27L, NDUFA13, CASP2, JAK2, SIRT1, NEK5, SMAD3, TFAP4, FOXL2, P2RX1, TNFRSF10B, IFT57, S100A8, PDCD5, CYCS, TNFRSF10A, CDKN1B,
CIDEB, FAM162A, IFI16, PERP, HSPE1, BAD, GPER1, PDCD6, CCN1, SNCA, CTSH, CASP3, MAPK9, CRADD, COA8, CASP8, HSPD1, APAF1, HMGB1, PPARG, F2R, HIP1, ACVR1C, AIM2, CASP9,
PDCD2, IL24, CCK, DAPK1, TNFSF10, BCL2L13, ARL6IP5, NLRP3, PPM1F, NODAL, LCK, CASP14, HTRA2, ALOX12, DDX3X, MEN1, BAX, CASP7, EIF2AK3, EGLN3, DLC1, S100A9, NKX3-1, CFLAR, PYCARD,
BCAP31, WNT3A, RIPK1, UACA, F3, DAP, NLRP1, TNFSF15, BOK, PIDD1, NLRP12, BCL2L10, NLRC4, NLRP2, CYFIP2, BCL2L11, IFI27, PMAIP1, TRADD, SOX7, AIFM1, DIABLO, ASPH
